Gene list: H3K9me3_Brain Inferior Temporal Lobe
Species: Homo sapiens
Database: Harmonizome dataset Roadmap Epigenomics Histone Modification Site Profiles
Set type: histone modification site profile
Association: gene-histone modification site profile associations by modification of histone near gene in cell or tissue
Measurement: histone DNA-binding by ChIP-seq

Genes (84):
- PRAMEF12 (PRAME family member 12)
- PRR23C (proline rich 23C)
- PRR23A (proline rich 23A)
- LINC02167 (long independently transcribed non-coding RNA 2167)
- SNORD116-9 (small nucleolar RNA, C/D box 116-9)
- LOC648987
- OR10H3 (olfactory receptor family 10 subfamily H member 3)
- OR4X1 (olfactory receptor family 4 subfamily X member 1)
- GAB4 (GRB2 associated binding protein family member 4)
- SNORD116-3 (small nucleolar RNA, C/D box 116-3)
- TREML3P (triggering receptor expressed on myeloid cells like 3, pseudogene)
- TNFSF11 (TNF superfamily member 11)
- ACTL8 (actin like 8)
- FSIP2 (fibrous sheath interacting protein 2)
- MIR134 (microRNA 134)
- SNX16 (sorting nexin 16)
- HOXD13 (homeobox D13)
- MIR4290 (microRNA 4290)
- MTRNR2L1 (MT-RNR2 like 1 (pseudogene))
- MIR3689B (microRNA 3689b)
- ACMSD (aminocarboxymuconate semialdehyde decarboxylase)
- CD40LG (CD40 ligand)
- H4C13 (H4 clustered histone 13)
- ROCK1P1 (Rho associated coiled-coil containing protein kinase 1 pseudogene 1)
- TBX15 (T-box transcription factor 15)
- TCN1 (transcobalamin 1)
- TSG1 (tumor suppressor TSG1)
- GSDMC (gasdermin C)
- NLRP13 (NLR family pyrin domain containing 13)
- HOXA1 (homeobox A1)
- TC2N (tandem C2 domains, nuclear)
- RANBP17 (RAN binding protein 17)
- SNORD115-25 (small nucleolar RNA, C/D box 115-25)
- ADAMDEC1 (ADAM like decysin 1)
- LAPTM5 (lysosomal protein transmembrane 5)
- MAP7D2 (MAP7 domain containing 2)
- FCRL1 (Fc receptor like 1)
- MIR3689D2 (microRNA 3689d-2)
- TARM1 (T cell-interacting, activating receptor on myeloid cells 1)
- DIO2 (iodothyronine deiodinase 2)
- RIMBP2 (RIMS binding protein 2)
- SHANK2 (SH3 and multiple ankyrin repeat domains 2)
- C10orf53 (chromosome 10 open reading frame 53)
- CDC27 (cell division cycle 27)
- SEL1L2 (SEL1L2 adaptor subunit of SYVN1 ubiquitin ligase)
- CYP2C8 (cytochrome P450 family 2 subfamily C member 8)
- PRSS38 (serine protease 38)
- HTR2C (5-hydroxytryptamine receptor 2C)
- NAPSB (napsin B aspartic peptidase (pseudogene))
- ZNF98 (zinc finger protein 98)
- MUC12 (mucin 12, cell surface associated)
- MIR525 (microRNA 525)
- ZNF439 (zinc finger protein 439)
- LHX1 (LIM homeobox 1)
- LOC285593
- SNORD116-5 (small nucleolar RNA, C/D box 116-5)
- CNBD1 (cyclic nucleotide binding domain containing 1)
- LOC100500773
- HOXD3 (homeobox D3)
- DEFB121 (defensin beta 121)
- MIR767 (microRNA 767)
- PLCZ1 (phospholipase C zeta 1)
- HOTAIRM1 (HOXA transcript antisense RNA, myeloid-specific 1)
- CYP2F1 (cytochrome P450 family 2 subfamily F member 1)
- KLF14 (KLF transcription factor 14)
- LOC442028 (uncharacterized LOC442028)
- ARHGAP39 (Rho GTPase activating protein 39)
- LCE3E (late cornified envelope 3E)
- PRDM13 (PR/SET domain 13)
- VGLL2 (vestigial like family member 2)
- HOTAIR (HOX transcript antisense RNA)
- SRD5A1P1 (steroid 5 alpha-reductase 1 pseudogene 1)
- PPP1R2C (PPP1R2 family member C)
- SNORA71D (small nucleolar RNA, H/ACA box 71D)
- H3C6 (H3 clustered histone 6)
- OR1D2 (olfactory receptor family 1 subfamily D member 2)
- SLFN12L (schlafen family member 12 like)
- MIR668 (microRNA 668)
- LINC00207 (long independently transcribed non-coding RNA 207)
- LOC441601
- ANKRD26P1 (ankyrin repeat domain 26 pseudogene 1)
- FCAR (Fc alpha receptor)
- POM121L2 (POM121 transmembrane nucleoporin like 2)
- MIR485 (microRNA 485)
